Organism: Drosophila melanogaster
Source: FlyEnrichr library GO Biological Process 2018
Set type: genes annotated to a Gene Ontology biological process

Genes (105):
- Ada1-1 (transcriptional Adaptor 1-1)
- Ada1-2 (transcriptional Adaptor 1-2)
- aly (always early)
- Arp5 (Actin-related protein 5)
- Arp8 (Actin-related protein 8)
- ash2 (absent, small, or homeotic discs 2)
- ATbp ((A+T)-stretch binding protein)
- bab1 (bric a brac 1)
- bab2 (bric a brac 2)
- Brf (Brf RNA polymerase III subunit)
- Caf1-55 (Chromatin assembly factor 1, p55 subunit)
- Cdk7 (Cyclin-dependent kinase 7)
- Cdk9 (Cyclin-dependent kinase 9)
- CG15390 (uncharacterized protein)
- CG32104 (uncharacterized protein)
- CG42588 (uncharacterized protein)
- CG5641 (uncharacterized protein)
- CG6791 (uncharacterized protein)
- CG7101 (uncharacterized protein)
- CG8950 (uncharacterized protein)
- Coq2 (Coenzyme Q biosynthesis protein 2)
- csul (capsuleen)
- CycH (Cyclin H)
- CycT (Cyclin T)
- dac (dachshund)
- Dref (DNA replication-related element factor)
- E(bx) (Enhancer of bithorax)
- e(y)3 (enhancer of yellow 3)
- eya (eyes absent)
- grau (grauzone)
- hay (haywire)
- Hel89B (Helicase 89B)
- hkb (huckebein)
- Iswi (Imitation SWI)
- lds (lodestar)
- lgs (legless)
- MED1 (Mediator complex subunit 1)
- MED10 (Mediator complex subunit 10)
- MED11 (Mediator complex subunit 11)
- MED14 (Mediator complex subunit 14)
- MED15 (Mediator complex subunit 15)
- MED17 (Mediator complex subunit 17)
- MED18 (Mediator complex subunit 18)
- MED19 (Mediator complex subunit 19)
- MED4 (Mediator complex subunit 4)
- MED6 (Mediator complex subunit 6)
- MED7 (Mediator complex subunit 7)
- MED8 (Mediator complex subunit 8)
- MED9 (Mediator complex subunit 9)
- mia (meiosis I arrest)
- mrn (marionette)
- mRpL12 (mitochondrial ribosomal protein L12)
- mTerf3 (mitochondrial transcription termination factor 3)
- mTerf5 (mitochondrial transcription termination factor 5)
- mtTFB1 (Mitochondrial Transcription Factor B1)
- mtTFB2 (mitochondrial transcription factor B2)
- Myc (Myc)
- NC2alpha (Negative Cofactor 2alpha)
- NC2beta (Negative Cofactor 2beta)
- NFAT (NFAT nuclear factor)
- Nipped-A (Nipped-A)
- Nurf-38 (Nucleosome remodeling factor - 38kD)
- Pbp45 (PSEA-binding protein 45kD)
- Pbp49 (PSEA-binding protein 49kD)
- Pbp95 (PSEA-binding protein 95kD)
- Polr1D (RNA polymerase I and III subunit D)
- Polr1F (RNA polymerase I subunit F)
- Polr2A (RNA polymerase II subunit A)
- Polr2B (RNA polymerase II subunit B)
- Polr2C (RNA polymerase II subunit C)
- Polr2D (RNA polymerase II subunit D)
- Polr2E (RNA polymerase II, I and III subunit E)
- Polr2F (RNA polymerase II, I and III subunit F)
- Polr2G (RNA polymerase II subunit G)
- Polr2H (RNA polymerase II, I and III subunit H)
- Polr2I (RNA polymerase II subunit I)
- Polr2J (RNA polymerase II subunit J)
- Polr2K (RNA polymerase II, I and III subunit K)
- Polr2L (RNA polymerase II, I and III subunit L)
- PolrMT (RNA polymerase mitochondrial)
- prd (paired)
- pygo (pygopus)
- Rga (Regena)
- Rim2 (Replication in mitochondria 2)
- spen (split ends)
- Spt6 (Spt6)
- Ssl1 (Suppressor of stem-loop mutation)
- su(Hw) (suppressor of Hairy wing)
- Swt1 (Swt1 RNA endoribonuclease)
- Taf1 (TBP-associated factor 1)
- Taf2 (TBP-associated factor 2)
- Taf4 (TBP-associated factor 4)
- Taf6 (TBP-associated factor 6)
- Taf9 (TBP-associated factor 9)
- Tbp (TATA binding protein)
- Tfb1 (Transcription factor B1)
- Tfb4 (Transcription factor B4)
- Tfb5 (Transcription factor B5)
- TfIIA-L (Transcription factor IIA L)
- TfIIFbeta (Transcription factor TFIIFbeta)
- tll (tailless)
- Trf (TBP-related factor)
- Trf2 (TATA box binding protein-related factor 2)
- vri (vrille)
- Xpd (Xeroderma pigmentosum D)

Set: transcription, DNA-templated (GO:0006351)
